HDX (highly divergent homeobox)
Homo sapiens, ChEA3, GTEx co-expression library

Content: the 300 genes whose expression follows the factor's most closely across GTEx samples

Co-expressed genes (300):
TMSB15B, AKT3, TWSG1, ROCK1, CLIC4, HTR1B, TBX18, MSC-AS1, BBS7, MCAM, CPED1, RSF1, PABPC5, C5orf24, LTBP1, NTF3, COL14A1, SMIM10, ARHGEF17, KCTD10, RNF180, CFAP97, FOXC2, NXPH3, PKD2,
FLNA, ESD, UGGT2, HECTD2, WTIP, CHSY3, ATP8B2, TASP1, TMEM47, PCDHB6, PCDHB9, TERF1, PCDHB10, PITPNB, FOXL1, TAGLN, PCDHB7, CNTN4, STXBP4, PCDHGA5, DSTN, RPS6KA6, TBXA2R, ACTA2, MIB1,
SOCS5, RASL12, PRKG1, SBDSP1, LDLRAD2, ZNF568, SYDE1, FOXC1, MSRB3, TYW3, LETR1, GPC6, ARL13B, FERMT2, NTRK3, TRPC1, SUSD5, TRABD2B, FHL5, DACT3, FAM20B, LRCH2, EPS8, FKBP7, ZNF322,
CALHM5, RSRC1, PIGK, ZNF639, CSPG4, CSRP2, SEC23A, RSU1, ZFHX3, MAGI2-AS3, ADARB1, PPP1R14A, ZNF790-AS1, EPC2, NPR2, USP27X-DT, ANTXR1, SGCE, PCDHB18P, FGF13-AS1, CRTC3, REEP3, MPDZ, STK38L, TLN1,
ITPR1, TRAF3IP2-AS1, PCDHB12, AMIGO2, SSR4P1, ESYT2, ROR1, KLF12, AXL, PCDHGA6, PCDHGA4, SLC26A10P, PCNP, COL8A1, ZNF34, LINC01265, CRIM1, ZFP82, ZNF665, TRDMT1, MTHFD1L, ZNF454, FBXL3, ARSJ, MAP7D3,
OSTM1, FAT4, MANEA-DT, CEP120, DIXDC1, ITGB1, COL8A2, HCCAT5, PTPRG, ATL3, RAB23, SH3BGRL, CAVIN3, IGFBPL1, NAV2, CYP2U1, ADIRF, POGLUT3, VAMP4, FBLIM1, INPP5B, MINDY3, ATF2, MRGPRF-AS1, GLT8D2,
GPR63, RUSC2, PCDHGA2, ZNF354C, ZNF660, METTL24, GNPDA2, CHM, PXDC1, C12orf75, DUSP12, PRIMPOL, ZNF347, KCNA5, CC2D2A, TXNDC15, SPART, COL18A1, RGS5, UBA2, MIR497HG, CDC73, SCARF2, TNS1, DNAJC8,
FRY, SLC25A32, SSB, HEY2, FGF14, ATRX, LINC00670, C11orf96, ZBED8, JAM3, SELENOM, TMTC1, FMOD, GLIS2, RBMS3, ATP10A, LPP, ZBTB10, C1orf54, PLS3, ADAMTS9-AS2, BMPR1A, RTL8B, SPIN2B, C1QTNF2,
PGAP2, GLS, LURAP1, RRAS, SKI, PLD5, FAM13B, NBEAL1, POGLUT2, LMOD1, ZEB1-AS1, KLHL26, MTMR2, SULF1, LINC02398, CACTIN-AS1, LINC00310, PGBD1, RAB34, UBP1, YY2, NME7, LINC01600, CNTLN, ZFP37,
ECM2, ATG12, ZDHHC15, ACTB, LDOC1, ACTA2-AS1, ZNF461, CASP12, C1QTNF7, GARNL3, NR2F2-AS1, SPIN3, MARVELD1, ENAH, SH3RF3, FCHSD2, PAXIP1-AS2, DNAJC13, KIAA1614, FAM87B, C11orf58, LINC01611, PWWP2B, PRDM6, EOGT,
TAS2R14, SNX7, RSL24D1, PARD3B, PCDHB8, IFIT5, MYL9, ARHGEF39, LCA5, ANKRD6, ATP11C, LINC01139, IRAG1, PRELID3A, EID1, ITGA5, PCSK7, KIRREL1, BOLA3-DT, ENOX2, PDGFC, IGFBP7, JAK2, ARHGEF25, MBNL1,
PIK3CA, STS, DDX50, CALD1, ERC1, ANGPT1, TSTD3P, MBTPS2, AIDA, YAP1, INHBA, ZNF620, MFGE8, SSBP2, LINC02544, RCAN2, GPR176, ARMCX1, FN1, EBF1, PRKD1, ZNF470, SEPTIN7P2, ACTN1, PTGIS
